Kdm4a (lysine (K)-specific demethylase 4A) (part 2 of 2)
Mus musculus, TFLink, small- and large-scale evidence

Targets, continued:
Mrpl50, Mrpl51, Mrpl52, Mrpl53, Mrpl58, Mrpl9, Mrps10, Mrps12, Mrps14, Mrps15, Mrps18a, Mrps18c, Mrps21, Mrps31, Mrps33, Mrps35, Mrps9, Mrrf, Mrtfa, Mrtfb, Mrto4, Msh3, Msh6, Msi2, Msl1,
Msrb3, Msto1, Msx3, Mt-Cyb, Mtarc2, Mtbp, Mtch1, Mtcl1, Mtco1, Mtco2, Mterf4, Mtf1, Mtf2, Mtfmt, Mtfr1, Mtg1, Mtg2, Mtmr10, Mtmr14, Mtmr2, Mtmr6, Mtmr9, Mtnap1, Mtnd1, Mtnd2,
Mtnd5, Mtnd6, Mto1, Mtres1, Mtrex, Mtrf1l, Mtrr, Mtss1, Mturn, Mtus1, Mtx3, Mul1, Mvk, Mxd3, Mxi1, Mxra7, Mycbp2, Myd88, Mydgf, Myef2, Myg1, Myh10, Myo10, Myo1b, Myo1c,
Myo3a, Myo5a, Myo5b, Myo6, Myo9a, Myorg, Mypop, Myrf, Myzap, Mzf1, Mzt2, N4bp2, Naa10, Naa20, Naa30, Naa60, Naaa, Nab1, Nagpa, Nampt, Napepld, Napg, Nars2, Nasp, Nat10,
Nat2, Nav2, Naxd, Naxe, Nbdy, Nbea, Ncam1, Ncapd2, Ncaph2, Ncbp2, Ncbp2as2, Ncbp3, Nccrp1, Ncdn, Nck1, Ncoa1, Ncoa6, Ncor2, Ndc80, Ndfip2, Ndufa10, Ndufa11, Ndufa3, Ndufa9, Ndufaf1,
Ndufaf2, Ndufaf4, Ndufaf5, Ndufaf6, Ndufb2, Ndufb4, Ndufb5, Ndufb9, Ndufc1, Ndufv2, Nectin1, Nedd8, Nedd9, Neil2, Nek2, Nek4, Nek8, Nek9, Nelfa, Nemf, Nemp2, Nenf, Net1, Neu1, Neurl1b,
Neurog1, Nfat5, Nfe2l1, Nfia, Nfix, Nfkb1, Nfkb2, Nfkbib, Nfkbiz, Nfu1, Nfx1, Nfxl1, Nfya, Ngb, Ngdn, Nhej1, Nhlrc2, Nhlrc3, Nhp2, Nhsl1, Niban1, Nicol1, Nifk, Nipa2, Nipal1,
Nipal3, Nisch, Nit1, Nkapd1, Nkapl, Nkd2, Nkiras2, Nktr, Nkx2-3, Nkx6-1, Nle1, Nlgn2, Nln, Nmbr, Nmd3, Nme4, Nme7, Nmi, Nmnat1, Nmt1, Nmt2, Nnt, Nob1, Noc3l, Noct,
Nod1, Nog, Nol10, Nol11, Nol3, Nol4l, Nol6, Nol9, Nop14, Nopchap1, Nos1ap, Notum, Nova1, Npas2, Npat, Npc1, Npc2, Npdc1, Npepl1, Nphp1, Nphp3, Nphp4, Nploc4, Npm1, Nprl2,
Nr1h3, Nr2c1, Nr2f6, Nr3c2, Nr4a2, Nras, Nrbf2, Nrg4, Nrip3, Nrm, Nrtn, Nsd2, Nsf, Nsfl1c, Nsmce1, Nsun2, Nsun3, Nsun5, Nsun6, Nsun7, Nt5c, Nt5c2, Nt5c3, Nt5c3b, Nt5dc3,
Nt5e, Nt5m, Ntan1, Ntn3, Nuak1, Nuak2, Nubp1, Nubp2, Nudcd1, Nudt1, Nudt14, Nudt16, Nudt18, Nudt2, Nudt21, Nudt5, Nudt9, Nufip1, Numb, Numbl, Nup107, Nup155, Nup188, Nup205, Nup37,
Nup42, Nup43, Nup50, Nup85, Nusap1, Nvl, Nxph4, Nxt1, Nxt2, Nyap1, Oard1, Oaz1, Obi1, Odad3, Odad4, Odf2, Odf2l, Odr4, Ogdh, Ogdhl, Ogfod1, Oip5, Olfm1, Olfml2b, Opa1,
Oprk1, Orc1, Ormdl2, Osbpl5, Osbpl9, Oscp1, Osmr, Osr2, Otub2, Otud6a, Otud6b, Otulin, Otulinl, Oxct2b, Oxr1, Oxsr1, P2rx2, P3h1, P4ha2, P4htm, Pabpc1l, Pacrg, Pacrgl, Pacsin3, Pafah1b3,
Pagr1a, Paip1, Pak6, Pals1, Pals2, Pam, Pank1, Pank2, Panx1, Papola, Paqr3, Paqr4, Parg, Park7, Parp11, Parp12, Parp6, Parpbp, Pate2, Patj, Patz1, Pawr, Paxip1, Paxx, Pbk,
Pbld1, Pbld2, Pbx3, Pcbd2, Pcbp3, Pcca, Pcdh18, Pcdha11, Pcf11, Pcgf1, Pcgf6, Pcid2, Pcmtd1, Pcmtd2, Pcnx1, Pcnx4, Pcsk4, Pcsk6, Pcx, Pcyox1, Pcyt1a, Pdap1, Pdcd6ip, Pdcd7, Pdcl,
Pdcl3, Pde4a, Pde4d, Pde7a, Pde8a, Pdf, Pdhx, Pdik1l, Pdk1, Pdk2, Pdlim4, Pdlim7, Pdp1, Pdpk1, Pdpr, Pds5b, Pdss1, Pdzd8, Pdzrn3, Peak1, Pear1, Pecr, Pef1, Peli1, Pelo,
Penk, Pepd, Per2, Per3, Perp, Pes1, Pet117, Pex1, Pex10, Pex11b, Pex13, Pex16, Pex26, Pex3, Pex6, Pex7, Pfdn2, Pfdn4, Pfdn6, Pfn2, Pfn4, Pgbd5, Pgm2, Pgm3, Pgp,
Pgpep1, Pgrmc2, Phax, Phb1, Phc2, Pheta1, Phf14, Phf21a, Phf21b, Phf24, Phf5a, Phf6, Phka2, Phlda1, Phlda3, Phospho2, Phox2a, Phtf2, Phyh, Pi4kb, Pias1, Piezo1, Pign, Pigq, Pigs,
Pigt, Pigu, Pigx, Pih1d2, Pik3c3, Pik3cb, Pik3ip1, Pik3r3, Pim3, Pin1, Pinx1, Pip4k2a, Pip5k1b, Pisd, Pithd1, Pitpnb, Pitpnm2, Pitrm1, Pjvk, Pkdcc, Pkig, Pkn3, Pkp2, Pkp4, Pla2g12a,
Plaa, Plaat3, Plaat5, Plag1, Plbd2, Plcb1, Plcb2, Plcb4, Plcd3, Plcg1, Plcxd2, Pld1, Pld2, Pld3, Pld4, Pld6, Plek2, Plekhb1, Plekhg4, Plekhh1, Plekhm1, Plekho1, Plgrkt, Plk1, Plpbp,
Plpp1, Plpp6, Plppr2, Plscr1, Plxdc1, Plxnb1, Pm20d2, Pmepa1, Pmm1, Pmpcb, Pms1, Pms2, Pnisr, Pnkd, Pnn, Pno1, Pnpo, Pnpt1, Poc1a, Podn, Pofut1, Pofut2, Pogk, Poglut2, Polb,
Pold4, Pole, Pole4, Polg, Polq, Polr1d, Polr1g, Polr1h, Polr1has, Polr2b, Polr2h, Polr2k, Polr2m, Polr3a, Polr3b, Polr3c, Polr3d, Polr3f, Polr3g, Polr3gl, Polr3k, Pom121, Pomp, Pomt1, Pop4,
Popdc3, Pot1a, Pou2f1, Pou2f2, Pou6f1, Ppa1, Ppa2, Ppargc1b, Ppcs, Ppdpf, Ppfia1, Ppfia3, Ppfibp1, Pphln1, Ppib, Ppid, Ppig, Ppih, Ppip5k1, Ppm1a, Ppm1d, Ppm1g, Ppm1h, Ppm1l, Ppp1r11,
Ppp1r12a, Ppp1r13b, Ppp1r13l, Ppp1r14a, Ppp1r14b, Ppp1r21, Ppp1r26, Ppp1r3c, Ppp1r7, Ppp2cb, Ppp2r2d, Ppp2r3a, Ppp2r3d, Ppp2r5a, Ppp3cc, Ppp3r1, Ppp4r3b, Ppp4r4, Ppp5c, Pprc1, Pptc7, Ppwd1, Pramel12, Prdm1, Prdm11,
Prdm15, Prdm2, Prdm4, Prdm9, Prdx1, Prdx6, Preb, Prelid1, Prelid3b, Prep, Prepl, Prex1, Prickle4, Prim2, Prkaa2, Prkab1, Prkaca, Prkar1b, Prkca, Prkcb, Prkch, Prkcq, Prkcsh, Prkd3, Prkn,
Prkra, Prmt2, Prmt6, Proca1, Prodh, Prokr1, Prorsd1, Proser1, Prpf3, Prpf31, Prpf38a, Prpf38b, Prpf40b, Prpf6, Prpsap1, Prr11, Prr3, Prrc2a, Prrg4, Prrt2, Prss16, Prss36, Prss50, Prx, Prxl2a,
Prxl2b, Psenen, Psip1, Psma5, Psmb2, Psmb7, Psmc2, Psmc3, Psmc5, Psmd13, Psmd2, Psmd5, Psmd6, Psme3, Psme3ip1, Psme4, Psmf1, Psmg3, Psph, Psrc1, Ptch1, Pten, Pter, Ptger4, Ptges2,
Ptges3l, Ptk2, Ptov1, Ptp4a1, Ptp4a2, Ptp4a3, Ptpa, Ptpdc1, Ptpn1, Ptpn18, Ptpn21, Ptpn4, Ptpra, Ptprj, Ptprs, Ptrh1, Ptrh2, Pttg1, Pum2, Pum3, Purg, Pus10, Pus3, Pus7l, Pusl1,
Pvalb, Pwwp2a, Pwwp3a, Pxdc1, Pxk, Pxmp2, Pxmp4, Pxn, Pycr1, Pycr2, Pym1, Pyroxd1, Qars1, Qdpr, Qpctl, Qsox1, Qtrt2, R3hcc1, R3hcc1l, Rab11a, Rab11b, Rab11fip1, Rab11fip2, Rab11fip3, Rab11fip4,
Rab12, Rab23, Rab29, Rab34, Rab35, Rab36, Rab37, Rab3b, Rab3d, Rab43, Rab4b, Rab6b, Rab8a, Rabep1, Rabep2, Rabgap1, Rabl2, Rabl6, Rac1, Rack1, Rad50, Rad51b, Rad51c, Rad52, Rad54l2,
Rad9b, Radil, Rae1, Rai14, Rala, Ralbp1, Ralgapa2, Ralgps2, Ramac, Ranbp10, Ranbp17, Rangrf, Rap1gap, Rap1gds1, Rapgef1, Rapgef2, Rapgef3, Rapgef4, Rapgefl1, Raph1, Rarb, Rasa3, Rasd2, Rasgef1c, Rasl11b,
Rasl12, Rasl2-9, Rassf10, Rassf2, Rassf3, Rassf5, Rassf6, Rassf7, Rbak, Rbbp4, Rbbp5, Rbbp6, Rbis, Rbl1, Rbm11, Rbm12, Rbm12b1, Rbm18, Rbm25, Rbm26, Rbm27, Rbm38, Rbm43, Rbm48, Rbm6,
Rbm8a, Rbmx, Rbmxl1, Rbpj, Rbsn, Rc3h1, Rcbtb1, Rcc1, Rce1, Rchy1, Rcor1, Rcor3, Rdh13, Rdh5, Rdx, Reck, Recql, Recql4, Recql5, Reep4, Relb, Relch, Rell1, Reln, Relt,
Repin1, Reps1, Rer1, Rest, Retreg3, Rev1, Rexo2, Rexo4, Rexo5, Rfc1, Rfc3, Rfk, Rfng, Rfx3, Rfx6, Rfx7, Rfxap, Rgl1, Rgp1, Rgs12, Rgs2, Rgs22, Rgs9, Rgs9bp, Rhbdd1,
Rhbdf1, Rhbdf2, Rhebl1, Rhno1, Rhobtb2, Rhot1, Rhot2, Rhou, Rhpn1, Rhpn2, Ribc2, Ric1, Ric8b, Rictor, Rif1, Rilpl1, Rimkla, Riox2, Ripk1, Ripk4, Ripply3, Rmdn1, Rmdn3, Rnaseh1, Rnaseh2a,
Rnaseh2b, Rnasek, Rnaset2a, Rnaset2b, Rnf103, Rnf11, Rnf114, Rnf115, Rnf121, Rnf122, Rnf126, Rnf128, Rnf135, Rnf138, Rnf144a, Rnf145, Rnf146, Rnf170, Rnf185, Rnf187, Rnf19b, Rnf208, Rnf212, Rnf215, Rnf216,
Rnf25, Rnf32, Rnf38, Rnf40, Rnf43, Rnf6, Rnft2, Rnps1, Rom1, Romo1, Rora, Rorb, Rpa3, Rpain, Rpe, Rpl18a, Rpl22, Rpl22l1, Rpl24, Rpl32, Rpl34, Rpl35, Rpl7l1, Rpp25, Rpp25l,
Rpp30, Rpp38, Rprd1b, Rps17, Rps18, Rps19, Rps19bp1, Rps23, Rps25, Rps26, Rps27, Rps6ka1, Rps6ka3, Rps6ka4, Rps6ka5, Rps6kb1, Rps7, Rps8, Rpusd4, Rreb1, Rrn3, Rrp7a, Rsad1, Rsf1, Rsl24d1,
Rsph3a, Rsph3b, Rsrc1, Rsrc2, Rsrp1, Rtn4, Rtn4ip1, Rttn, Rusc1, Rusf1, Ruvbl1, Rwdd1, Rwdd2b, Rwdd4a, Rxra, Rxrb, Rxylt1, Rybp, Ryk, Ryr1, S100a10, S100a6, S100pbp, Sack1g, Sack1h,
Sall3, Samd14, Samd15, Samhd1, Samm50, Samtor, Sap30bp, Sapcd2, Sar1b, Sarnp, Sars2, Sart1, Sart3, Sass6, Sat2, Satb2, Saxo2, Saxo6, Saysd1, Sbf1, Sc5d, Scaf4, Scamp3, Scamp5, Scap,
Scarb1, Sccpdh, Scgn, Sclt1, Scmh1, Scml2, Scn8a, Scn9a, Sco2, Scp2, Scrn3, Scyl3, Sdad1, Sdccag8, Sdhaf2, Sdhaf4, Sdk1, Sdr42e1, Sec16b, Sec23b, Sec23ip, Sec24a, Sec61b, Sec62, Sec63,
Selenof, Selenok, Selenom, Selenow, Sema3f, Sema6a, Senp5, Senp7, Senp8, Septin11, Serf1, Sergef, Serpinb6a, Serpinb6b, Serpinb9, Serpinf1, Sertad2, Sesn1, Sestd1, Setbp1, Setd6, Setd7, Sez6l2, Sf3a3, Sf3b6,
Sfi1, Sfmbt2, Sfswap, Sft2d1, Sftpb, Sfxn5, Sgcd, Sgce, Sgk1, Sgms2, Sgo2b, Sgpl1, Sgpp1, Sgpp2, Sgsm1, Sgsm2, Sgta, Sgtb, Sh2b3, Sh2d5, Sh3bgrl2, Sh3bp2, Sh3bp4, Sh3d19, Sh3gl3,
Sh3glb1, Sh3rf1, Sh3yl1, Shb, She, Shfl, Shisa4, Shisa5, Shisa7, Shkbp1, Shld1, Shmt1, Shox2, Shpk, Shprh, Siae, Siah1b, Sigmar1, Sil1, Sim1, Sin3a, Sinhcaf, Sipa1l1, Sipa1l3, Siral2,
Sirt1, Sirt2, Sirt3, Sirt6, Ska2, Ski, Skic2, Slain1, Slc10a7, Slc12a2, Slc12a4, Slc12a5, Slc12a9, Slc13a5, Slc16a3, Slc16a6, Slc17a5, Slc19a1, Slc22a23, Slc22a5, Slc23a2, Slc24a3, Slc25a1, Slc25a16, Slc25a19,
Slc25a23, Slc25a26, Slc25a27, Slc25a28, Slc25a32, Slc25a38, Slc25a4, Slc25a40, Slc25a42, Slc26a11, Slc26a2, Slc2a13, Slc30a1, Slc30a3, Slc30a4, Slc30a9, Slc31a1, Slc33a1, Slc34a2, Slc35a5, Slc35b3, Slc35d1, Slc35e2, Slc35e3, Slc35f5,
Slc36a4, Slc37a1, Slc37a3, Slc38a10, Slc38a6, Slc39a10, Slc39a6, Slc39a7, Slc39a8, Slc40a1, Slc41a1, Slc43a1, Slc43a2, Slc44a1, Slc45a4, Slc4a11, Slc4a1ap, Slc4a2, Slc4a8, Slc52a2, Slc5a11, Slc60a2a, Slc60a2b, Slc66a1, Slc67a2,
Slc68a2, Slc6a2, Slc6a21, Slc6a4, Slc7a2, Slc7a4, Slc7a5, Slc7a7, Slc9a2, Slc9a5, Slc9d1, Slco3a1, Slco4a1, Slpi, Slx4, Smad3, Smad4, Smad5, Smad7, Smagp, Smarca5, Smarcal1, Smarcb1, Smc3, Smc6,
Smchd1, Smg6, Smg8, Smim10l1, Smim11, Smim13, Smim20, Smim30, Smim8, Smox, Smpd1, Smpd2, Sms, Smu1, Smurf2, Smyd2, Smyd4, Smyd5, Snai1, Snap47, Snapc1, Snd1, Snip1, Snn, Snph,
Snrk, Snrnp25, Snrnp48, Snrnp70, Snrpa, Snrpa1, Snrpb, Snrpb2, Snrpd2, Snrpd3, Snrpg, Sntb1, Snx1, Snx10, Snx12, Snx15, Snx17, Snx19, Snx21, Snx22, Snx25, Snx29, Snx3, Snx30, Snx7,
Soat2, Socs2, Socs3, Sort1, Sox12, Sox21, Sox7, Sp4, Sp5, Spaca1, Spaca6, Spag6, Spart, Spata1, Spata13, Spata17, Spata31e2, Spata6, Spata6l, Spats1, Spats2, Spats2l, Spc25, Spdye4b, Spef2,
Spice1, Spin1, Spire2, Spop, Sppl2a, Spred1, Spred2, Spred3, Spring1, Sprtn, Spry1, Spryd7, Spsb3, Spsb4, Sptb, Sptbn1, Sptlc2, Sqor, Srd5a1, Srek1ip1, Srgap1, Srgap2, Srm, Srp14, Srp68,
Srpk1, Srr, Srsf11, Srsf9, Ss18l1, Ssb, Ssbp1, Ssbp2, Ssbp3, Ssbp4, Ssh2, Ssh3, Ssmem1, Ssna1, Ssr2, Ssr3, Ssu72, Ssx2ip, St3gal2, St6galnac6, St7, St8sia5, Stag1, Stag3, Stam,
Stambp, Stard10, Stard13, Stard6, Stard7, Stat3, Stat5b, Stau2, Steap1, Stil, Stim1, Stk10, Stk11ip, Stk25, Stk3, Stk33, Stk35, Stk36, Stk38, Stk39, Stk4, Stmn1, Stn1, Stoml2, Ston2,
Stox1, Stpg1, Stpg2, Strap, Strbp, Strip2, Stum, Stx11, Stx16, Stx18, Stx2, Stxbp2, Sub1, Sucla2, Suco, Sugct, Sugp1, Sugp2, Sumo1, Sumo2, Sumo3, Suox, Supt20, Supt3, Supt4a,
Supt7l, Supv3l1, Susd4, Suv39h2, Svbp, Svip, Swsap1, Syce2, Syncrip, Syne1, Synj1, Synj2, Synj2bp, Synpr, Sypl2, Sys1, Tab2, Taco1, Tada2a, Tada2b, Taf1b, Taf4, Taf6l, Taf7, Tal1,
Tanc1, Tanc2, Taok2, Tapt1, Tarbp2, Tars1, Tas1r1, Tasp1, Tatdn1, Tax1bp1, Tbc1d1, Tbc1d14, Tbc1d2, Tbc1d20, Tbc1d22a, Tbc1d24, Tbc1d32, Tbc1d4, Tbc1d5, Tbc1d8, Tbl1xr1, Tbl3, Tbrg1, Tc2n, Tcaim,
Tcam1, Tceal9, Tcf12, Tcf19, Tcf4, Tcf7, Tcf7l2, Tchp, Tcof1, Tcp11l2, Tdg, Tdrd3, Tdrd7, Tdrkh, Tec, Tecpr1, Tedc1, Tedc2, Tef, Tekt1, Telo2, Tenm2, Tent2, Tent4a, Tent4b,
Tent5c, Tent5d, Terf2ip, Tert, Tesk1, Tesmin, Tet2, Tex10, Tex12, Tex14, Tex15, Tex22, Tex264, Tex30, Tfam, Tfap4, Tfb2m, Tfdp1, Tfeb, Tfg, Tfip11, Tfpt, Tgfbr3, Tgfbrap1, Tgif2,
Tgs1, Thap12, Thap7, Them4, Thg1l, Thnsl1, Thra, Thrb, Thumpd3, Tiam2, Ticrr, Tifa, Tigar, Timm10, Timm10b, Timm17a, Timm22, Timm23, Timm29, Timm50, Timm9, Tiprl, Tjp1, Tlcd1, Tlcd3a,
Tle1, Tle3, Tm2d2, Tm7sf3, Tm9sf1, Tma16, Tmbim4, Tmbim6, Tmc7, Tmcc1, Tmed10, Tmed2, Tmed9, Tmem101, Tmem108, Tmem109, Tmem128, Tmem131, Tmem135, Tmem141, Tmem145, Tmem147, Tmem150c, Tmem151a, Tmem158,
Tmem161a, Tmem161b, Tmem168, Tmem169, Tmem170b, Tmem179b, Tmem18, Tmem181a, Tmem19, Tmem191, Tmem198, Tmem201, Tmem216, Tmem219, Tmem232, Tmem234, Tmem237, Tmem242, Tmem243, Tmem25, Tmem256, Tmem263, Tmem266, Tmem267, Tmem39a,
Tmem41b, Tmem42, Tmem43, Tmem50a, Tmem53, Tmem60, Tmem63b, Tmem65, Tmem68, Tmem69, Tmem74b, Tmem80, Tmem87b, Tmem8b, Tmem9, Tmem91, Tmem94, Tmf1, Tmsb10, Tmsb15b1, Tmsb15l, Tmtc2, Tmtc3, Tmtc4, Tmub2,
Tmx2, Tnfaip2, Tnfaip3, Tnfrsf11a, Tnfsf9, Tnik, Tnip1, Tob2, Toe1, Tollip, Tom1l1, Tomm34, Tomm40l, Tomm6, Topbp1, Tor1a, Tor1b, Tor3a, Tpd52l1, Tpgs2, Tpm3, Tpmt, Tpr, Tprg1l, Trabd,
Trabd2b, Traf5, Trak2, Trap1, Trappc10, Trappc12, Trappc13, Trappc8, Triap1, Trib3, Trim13, Trim2, Trim23, Trim26, Trim28, Trim3, Trim32, Trim35, Trim36, Trim44, Trim59, Trim62, Trim67, Trim68, Trim7,
Trip11, Trip12, Trmt10b, Trmt11, Trmt13, Trmt1l, Trmt44, Trmt5, Trmt6, Trmt9b, Trnt1, Troap, Trp53i11, Trp53rka, Trp53rkb, Trpm8, Trub1, Tsc1, Tsc22d1, Tsen15, Tsen54, Tsfm, Tsn, Tsnax, Tsnaxip1,
Tspan13, Tspan2, Tspan3, Tspan33, Tspan5, Tspan6, Tspan9, Tspyl4, Tsr1, Tsr3, Ttc12, Ttc13, Ttc14, Ttc16, Ttc21a, Ttc21b, Ttc27, Ttc28, Ttc39a, Ttc8, Ttf2, Ttll1, Ttll12, Ttll13, Ttll4,
Ttll5, Ttll7, Ttll9, Ttpa, Tube1, Tubgcp3, Tubgcp6, Tufm, Tulp4, Tusc1, Tusc3, Tut1, Tvp23b, Twnk, Txn2, Txndc16, Txndc17, Txndc5, Txndc9, Tyms, Tyw5, U2af1l4, Uap1, Uap1l1, Uba2,
Uba5, Uba6, Ubac1, Ubald1, Ubash3b, Ubb, Ube2c, Ube2d1, Ube2e1, Ube2e2, Ube2e3, Ube2g1, Ube2q1, Ube2q2, Ube2s, Ube3a, Ube3b, Ube4a, Ube4b, Ubfd1, Ubl3, Ubox5, Ubqln4, Ubr4, Ubr7,
Ubtd2, Ubxn11, Ubxn2a, Uchl3, Uchl5, Ucp2, Ufc1, Uggt2, Ugp2, Uhrf2, Ulk4, Umad1, Umps, Unc13b, Unc45a, Unc5d, Unc79, Ung, Upf2, Uqcc2, Uqcc6, Uqcrc2, Uqcrq, Urb2, Urgcp,
Uros, Usb1, Usf1, Usf3, Usp10, Usp15, Usp20, Usp25, Usp3, Usp30, Usp31, Usp37, Usp38, Usp42, Usp43, Usp45, Usp46, Usp48, Usp53, Usp8, Ust, Utp14a, Utp23, Uvrag, Vamp2,
Vamp3, Vamp4, Vamp5, Vamp8, Vangl1, Vangl2, Vapa, Vars1, Vars2, Vash1, Vash2, Vav2, Vcf1, Vegfb, Vezt, Vhl, Vkorc1, Vma21, Vmac, Vmn1r4, Vopp1, Vps13a, Vps13b, Vps16, Vps26b,
Vps29, Vps33a, Vps35l, Vps37d, Vps45, Vps52, Vps53, Vps8, Vps9d1, Vrk3, Vsig10, Vta1, Vti1a, Wars2, Washc1, Washc2, Washc3, Washc4, Wasl, Wbp1, Wdfy1, Wdr1, Wdr11, Wdr12, Wdr19,
Wdr24, Wdr31, Wdr33, Wdr36, Wdr37, Wdr43, Wdr46, Wdr48, Wdr53, Wdr7, Wdr75, Wdr81, Wdr90, Wdr91, Wdr93, Wdsub1, Wfdc3, Whr1, Whrn, Wif1, Wipf2, Wipi1, Wiz, Wnk2, Wnt2b,
Wnt9a, Wnt9b, Wrn, Wtip, Wwc2, Wwtr1, Xkr5, Xkr6, Xndc1, Xntrpc, Xpa, Xpo4, Xpo6, Xpo7, Xpot, Xrcc2, Xrcc3, Xrcc4, Xrn1, Xtbd1, Yae1d1, Yars1, Yars2, Ybx2, Yeats2,
Yeats4, Yes1, Yipf1, Yipf6, Yju2, Yju2b, Yme1l1, Ypel1, Yrdc, Ythdf1, Ywhab, Ywhae, Zbed4, Zbed6, Zbtb14, Zbtb17, Zbtb18, Zbtb20, Zbtb21, Zbtb24, Zbtb26, Zbtb34, Zbtb4, Zbtb41, Zbtb42,
Zbtb48, Zbtb49, Zbtb6, Zbtb7c, Zc3h11a, Zc3h12a, Zc3h12c, Zc3h13, Zc3h15, Zc3h18, Zc3h7a, Zc3hc1, Zc4h2, Zcchc14, Zcchc4, Zcchc7, Zcchc8, Zcrb1, Zdhhc17, Zdhhc2, Zdhhc21, Zdhhc3, Zdhhc6, Zdhhc9, Zeb1,
Zeb2, Zfand1, Zfand3, Zfand5, Zfhx3, Zfp101, Zfp105, Zfp109, Zfp11, Zfp110, Zfp113, Zfp119b, Zfp12, Zfp141, Zfp146, Zfp157, Zfp169, Zfp184, Zfp202, Zfp229, Zfp248, Zfp26, Zfp260, Zfp263, Zfp276,
Zfp277, Zfp280b, Zfp280d, Zfp286, Zfp30, Zfp319, Zfp322a, Zfp326, Zfp345, Zfp346, Zfp354c, Zfp367, Zfp37, Zfp382, Zfp383, Zfp384, Zfp398, Zfp40, Zfp407, Zfp408, Zfp41, Zfp420, Zfp423, Zfp428, Zfp429,
Zfp446, Zfp455, Zfp457, Zfp458, Zfp46, Zfp467, Zfp472, Zfp473, Zfp488, Zfp493, Zfp51, Zfp516, Zfp518a, Zfp518b, Zfp523, Zfp54, Zfp551, Zfp558, Zfp560, Zfp57, Zfp58, Zfp597, Zfp612, Zfp617, Zfp619,
Zfp62, Zfp629, Zfp638, Zfp639, Zfp646, Zfp655, Zfp661, Zfp664, Zfp668, Zfp672, Zfp677, Zfp687, Zfp688, Zfp697, Zfp706, Zfp707, Zfp709, Zfp729a, Zfp729b, Zfp748, Zfp758, Zfp763, Zfp764l1, Zfp768, Zfp770,
Zfp777, Zfp788, Zfp799, Zfp800, Zfp808, Zfp810, Zfp819, Zfp82, Zfp825, Zfp830, Zfp846, Zfp850, Zfp868, Zfp87, Zfp874b, Zfp933, Zfp935, Zfp94, Zfp940, Zfp941, Zfp952, Zfp953, Zfp954, Zfp958, Zfp975,
Zfp994, Zfp995, Zfp998, Zfyve16, Zfyve9, Zgrf1, Zhx1, Zhx2, Zhx3, Zmat3, Zmiz1, Zmiz2, Zmpste24, Zmym3, Zmym4, Zmym5, Zmym6, Zmynd11, Zmynd12, Zmynd19, Znhit6, Znrf3, Zpbp2, Zpr1, Zranb1,
Zranb2, Zranb3, Zscan12, Zscan2, Zswim6, Zswim7, Zswim8, Zswim9, Zwint, Zxdc, Zyg11a, Zyg11b, Zzef1, Zzz3
